Organism: Homo sapiens
Source: Enrichr library Rummagene kinases
Set type: gene sets mined from supplementary tables of open-access papers
Resource: https://rummagene.com/

Genes (655):
GATD3, GADD45B, HLA-DRA, OLFML2A, HLA-DMA, SPOCK1, CALD1, RPS11, ACTA2, LEPR, TSC22D3, MAPK10, APOC1, CILP, CNN1, TPM4, PGF, CSTB, CSRNP1, TNXB, PPP1CB, RPS16, TOMM7, TNXA, NKTR,
ATP5F1EP2, ENPP1, JMJD1C, LAMA2, CXCL12, ZNF503, STX12, GSTM3, S100A6, DENND2B, RPL3, TMSB4X, STC1, ARPC1B, EEF1D, OMD, ENO1, RPS12, SELENBP1, NDRG2, BRI3, PMEPA1, ABLIM1, CCDC71L, HNRNPA0,
NPR3, PLXDC2, MT-ND1, EFEMP1, DCXR, KLF9, RGS2, ROBO4, CLEC11A, ATP2B1, RPS15A, NACA, DUSP1, DNAJA1, MINDY4, IGFBP7, RPS4X, LAMB1, RPS26P11, TRA2B, BTG2, RTL8A, NOVA1, RPL36, XBP1,
GADD45A, CSRP2, CRIM1, DDX3X, PER2, RAB11FIP2, PID1, IGFBP2, GSTM5, TSHZ2, PHLDA1, PPP1R12B, TSPYL2, LGI4, GABARAPL1, PDLIM3, VCAM1, TCEAL7, SPATS2L, SRD5A2, GPNMB, TIPARP, ENG, HAS2, PNRC1,
PI16, LRRC17, LIFR, HBA1, CCN1, RPL27, PLPP3, CCN5, TUBB, MARCKSL1, HSPA1B, DPT, EIF5, UBE2D3, PALLD, CYBRD1, CDC42EP4, PGRMC1, RGCC, SRF, MT-ND4L, CRABP2, SLC3A2, SMARCA1, SQSTM1,
KERA, TMEM176B, GADD45G, CA3, RPS27L, MT-CO2, SORBS2, BEX3, BHLHE41, TXNIP, DUSP8, YBX1, AKAP9, CARHSP1, PYCARD, IGSF21, PLEC, HLA-DQA2, TXN, S100A4, BASP1, GABARAPL3, SLC38A2, VMP1, TPD52L1,
IGFBP3, TMEM100, COL15A1, ADM, FIBIN, VAMP5, PER1, CRISPLD2, RASA4, VCAN, RBMS3, HBD, GPX4, RPS28, GBP2, TIMP1, PSAP, SERTAD4, MAFF, RPL36AL, DYNLL1, LMO2, DUSP6, HTRA1, RPL26,
ZNF704, KLF4, GSTM1, HNRNPA2B1, HES1, CCNG2, MSX1, MEIS2, PDGFRB, EGR2, IER3, MRC2, SARAF, HCFC1R1, ITM2A, MYLK, GPX1, PTGER3, JUND, CITED2, PTGIR, BEX4, ID2, NAMPT, RTL8B,
NR2F2, NR4A3, EIF1, COL6A3, RPS6, DNAJB4, MYOC, MAFB, MAP9, ITGB5, BMPER, FST, SSR3, SPTBN1, PLN, NFKBIZ, CD81, LAMB2, ARHGDIB, SH3KBP1, HSP90AB3P, TPM2, H1-0, H3-3A, GLIPR1,
BBX, HLA-DQA1, HS3ST1, AHNAK, SYNE1, PTGDS, TOP1, IL17D, IRF1, RPL18A, CAT, UAP1, ATP5F1E, MT-ND3, PTCHD1, ZFP36L2, PHLDA3, PXDC1, AKR1C1, RBBP6, PARVB, CD248, VGLL4, RPL34, TIMP2,
NPC2, FTL, RPL37, MT-CYB, TSPAN3, SBDS, RPLP1, MT1X, UBC, HSPB6, ACTG2, PPP1R14A, ZBTB21, RFLNB, DNASE1L3, THBS2, RPS26, ARHGAP28, CFL2, PRRX1, FOSB, MFAP5, CAB39L, SERPINE2, CAPG,
CAVIN3, ZBTB16, LAMC1, F10, SCUBE2, ACKR3, RPL19, CPE, MRPS6, ADH1A, SPARCL1, RACK1, SERTAD1, RASD1, COL3A1, ASPN, RASA4B, KLF10, ERRFI1, ZFAND5, GJA4, LMOD1, PGM2L1, NAV3, RPS24,
CMKLR1, AHNAK2, IGFBP5, SIX1, RPS7, LRP1, CDKN1A, FAS, MIDEAS, LDLR, ANGPT2, NNMT, PTN, TXNDC16, GBP1, TMEM176A, NR4A2, ZYX, ASS1, CYP1B1, F2R, SASH1, ATP6V0D1, PCOLCE2, TAGLN,
GALNT15, HEXIM1, INTS6, MEOX1, ELN, N4BP2L2, FOSL2, JUNB, RPS27, LOXL1, PPM1L, RERGL, AMD1, NME4, HSPG2, S100A10, PARM1, AEBP1, LTBP4, LGALS3, MT-CO3, SMYD4, PHGDH, LRRC32, FOS,
MT-ATP6, STOM, EVA1B, SH3BGRL3, CBR3, SAV1, CTHRC1, BZW1, COL4A2, UBA52, ANXA4, RBM3, SELENOP, VEGFB, COMP, GLT8D2, FAM133B, CTSC, PTGS2, C1QTNF7, SOD2, CYCS, PPDPF, TFPI, AQP1,
RPL26L1, EGR1, ELL2, CRIP1, FAM53C, MGLL, IRF2BP2, RGS5, AOC3, BGN, RNH1, CCL2, SFRP4, COPRS, XAF1, INMT, SYNPO2, RANBP3L, BBLN, MGP, EZR, SAT1, CES1P1, TRIB1, ADAMTS1,
FGF10, DDX17, CCN2, DDB2, IGF1, COL18A1, NFKBIA, SULF1, OSR2, CPM, ARGLU1, THBS1, PDE8B, SON, ADGRL3, DDX5, GAS6, GAS1, HSD11B1, NR4A1, SRPX, ZBED3, GLUL, RPL32, COL14A1,
SPRY1, MCL1, ANXA2, UBE2B, CAVIN1, DEFB1, LMCD1, PERP, CYGB, RPL18, HRCT1, MT2A, MMP2, AIF1L, ARRDC3, RAB34, TLE4, BTG1, MMRN1, MYH11, UBALD2, SIM1, PAM, MT-CO1, KLF6,
EMP3, PDLIM2, FKBP5, TNFSF10, H3-5, CRELD1, CHST2, TSC22D1, EGR3, PFDN5, HOOK1, TOPORS, PKDCC, C1QTNF1, CEBPD, RPS19, UGCG, CLIC1, HBB, HSD17B4, TRIM47, MAP1LC3B2, NCOA7, BTG3, RPL14,
COL4A5, DDIT3, APOE, ECM1, FAM133A, EDIL3, ANXA2P2, SERPINE1, MPG, LRRN3, RPL36A, ATP1A2, TCEAL9, WEE1, RPS2, HBA2, CES1, HSP90AB1, SOCS3, RPRM, MT-ND2, EEA1, PRELP, VEGFA, SC5D,
CTSH, AKR1C4, ZFP36, KANK2, TSPAN8, NUDT4, SIRAL2, ITGBL1, RPL35A, CXXC5, S100A11, TNFRSF12A, MAP1LC3B, RBM39, MARCKS, KLF2, SPON2, MYADM, CDH13, ECRG4, HMCN2, DLX5, ACKR4, TRAPPC2L, ADH1B,
PLP2, MT-ND5, MT-ND4, GIMAP1, AKIRIN1, TMEM37, BCL6, TSC22D2, TUBA1A, CFD, FILIP1L, RPS18, LTBP2, EGLN3, PPP1R15B, NEXN, SYT1, RAB13, NOP53, GBP3, CFH, CRIP2, AKR1C2, NFIL3, ARID5B,
SFPQ, IGFBP4, FGFR1, CD9, CSRP1, PRKAR1A, PTGES, PEMT, VWF, CHMP1B, BMP4, CD79B, SPOCK3, IER2, PTPRS, SVEP1, RPL11, PDK4, TSPO, CD34, GPC4, SVIL, ATF3, DDX21, TMSB10,
NBN, CRLF1, S100A13, AKR1C3, KLF5, DDX3Y, FTH1, F3, BLVRB, SLC19A2, NFIX, PIM1, IER5L, RHOB, PDCD4, AKAP12, THY1, ZFP36L1, MAGED2, TLE5, SLPI, MDK, NPNT, MIDN, SOD3,
CCNL1, B3GLCT, GAS7, ID3, RPL7A, SERPINF1, RPS21, GOLGB1, TRIM9, FBN1, RPS9, MLF1, RPL15, RTL8C, OLFML2B, PRRX2, HEY1, FBLN5, MAP1A, PCDH18, CD276, DNAJB1, S100A16, PGM5, RPL13,
COL1A2, FMOD, SHOX2, JDP2, NET1, PLA2G2A, THBS4, CEBPB, RARRES1, ARHGAP20, LOX, RPS14, COL1A1, TYMP, RHOU, PLSCR4, GIMAP7, CLTA, SMOC1, KCTD12, PNISR, FBLN2, PPP1R15A, ADH1C, STAT3,
ACTB, IGFBP6, SNX9, FN1, CREB5

Gene set: PMC9314400-41467 2022 31950 MOESM7 ESM.xlsx-FB non-DM DEGs-Unnamed 0 DMPK
Study: PMC9314400
